GO term: MAP kinase activity
Species: Nakaseomyces glabratus CBS 138
Database: Gene Ontology annotations
Description: Catalysis of the reaction: protein + ATP = protein phosphate + ADP. This reaction is the phosphorylation of proteins. Mitogen-activated protein kinase; a family of protein kinases that perform a crucial step in relaying signals from the plasma membrane to the nucleus. They are activated by a wide range of proliferation- or differentiation-inducing signals; activation is strong with agonists such as polypeptide growth factors and tumor-promoting phorbol esters, but weak (in most cell backgrounds) by stress stimuli.
Identifier: GO:0004707
Synonyms: ERK1; mitogen activated kinase activity
Parent terms: is a protein serine/threonine kinase activity
Aspect: molecular function
Evidence codes: IEA electronic annotation; IMP mutant phenotype

Genes annotated directly (3):
- FUS3 (mitogen-activated serine/threonine-protein kinase FUS3): enables, IEA
- HOG1 (mitogen-activated protein kinase HOG1): enables, IMP PMID:38743788
- SLT2 (mitogen-activated serine/threonine-protein kinase SLT2): enables, IEA
